Organism: Homo sapiens
Source: Enrichr library ARCHS4 TFs Coexp
Set type: genes whose expression correlates most with the named gene across public RNA-seq samples
Resource: http://amp.pharm.mssm.edu/archs4

Genes (299):
ABHD14A AC007279.2 AC007365.4 AC008074.1 AC008132.13 AC009014.3 AC011530.4 AC069154.4 ACAT2 ADAMTS7 AGAP1 ANK3 ANKRD13B ANKRD33 ANKS1B AP001052.1 AP004290.1 APC2 ARGFXP2 ARHGAP33 ARK2C ASIC3 ATCAY ATF4P4 ATP6V1G2
AUTS2 B3GAT3P1 BANF2 BARHL2 BASP1 BEX3 BRSK2 CACFD1 CACNA1D CCDC175 CCDC184 CCDC30 CCDC34 CDH8 CDKN1C CDKN2D CELF3 CELF5 CELSR3 CEP112 CER1 CH17-5A7.1 CHST8 CNIH2 CNTNAP2
COX4I1P2 CRIP2 CRIPAK CSRNP3 CTD-2014N11.1 CTD-2528L19.3 CTD-3066C23.1 CTXN1 CYP26A1 CYTH3 DAAM1 DCC DDAH2 DDX19B DIO3 DNER DPYSL3 DPYSL4 DPYSL5 DRC5 DYNLL2 EBF3 EFS ELAVL3 ELAVL4
EMX2 ENO1P2 ENOX1 EOMES EPB41L5 EPHA10 ERH FAM222A FAM241B FAM86HP FAXC FBLL1 FIMP1 FNDC5 FZD3 GAL3ST4 GALR1 GAP43 GBX2 GDAP1L1 GDF1 GID4 GJD2 GNAZ GNG3
GPC2 GPR150 GPR153 GPR173 GTF2IP1 GUSBP3 H2BW2 H3-3A H3P6 HAPLN1 HAPLN2 HAS2 HCN3 HERC2P5 HERC2P8 HIGD1C HNRNPA1P40 HSFX2 IGBP1 IGHVII-20-3 IGSF21 IMMT INA INPP5E INSM1
INSM2 IQCE ISLR2 JPH3 KCNMB3P1 KCTD1 KHDRBS3 KIAA0408 KIF3A KIF5C KLC1 KLF2P1 KLHL17 KLHL27 KLHL35 KMO KRT42P LCA5 LENG9 LHX2 LHX5 LIN9 LINGO1 LMO2 LMTK3
MAB21L3 MANEAL MAP1B MAP2 MAP6 MEIS3 MEPE MLLT1 MPP3 MSANTD3-TMEFF1 MTCL1 MTND3P25 MTUS2 MYT1 NACAD NCAM1 NEFM NEFMP1 NHLH1 NHLH2 NICOL1 NKAIN4 NOVA1 NPHP4 NPM1P2
NRP2 NTN5 NUBP1 OCM OPN3 OR7D2 OTP PAFAH1B2 PAFAH1B3 PATZ1 PCDH8 PGM5P2 PHF21B PIGFP1 PLCL1 PLSCR2 POU2F2 POU3F2 POU3F4 POU4F1 PPP2R5B PSD2 PTCHD3P2 PTGES3L PTPDC1
RAB28P5 REEP2 RGMB RHOBTB3 RILPL1 RNF212 ROBO3 RP11-10D7.5 RP11-124L9.1 RP11-147I11.1 RP11-209M4.1 RP11-215D10.1 RP11-283C24.2 RP11-325O24.5 RP11-382A20.3 RP11-447H19.4 RP11-460I13.6 RP11-478C6.4 RP11-50D9.1 RP11-524O24.2 RP11-529H20.3 RP11-691N7.6 RP11-697E2.7 RP11-768G7.1 RP11-77I22.4
RP4-631H13.5 RP5-878I13.1 RP5-882O7.4 RPAIN RPL18AP2 RPL24P8 RPL30P13 RPL34P34 RPL7P54 RPS15AP38 RPS17P1 RSPO3 RTN4R SBK1 SCRT1 SCRT2 SETD6 SEZ6L2 SH3GL1 SHD SHISA6 SHOX2 SLC22A17 SLC71A3P SLIT1
SLITRK1 SMG1P7 SNAI1 SOBP SOX12 SPINK9 SRRM4 SRSF11 STAG2 STMN2 STMN4 STX16 SYT17 SYT5 TBC1D25 TBR1 TCAF1 TCEAL4 THAP12P8 TIMM44 TMEM121B TMEM163 TMEM35A TMEM74B TMX2P1
TNRC6C TRAPPC4 TRH TRIM27 TTC3 TUBA1A TUBB2B TUBB3 TUSC3 UBE2QL1 UCHL1 UNCX USHBP1 VPS35P1 WDR86 WNT3 XPA ZBTB9 ZFHX4 ZFTA ZNF322 ZNF358 ZNF602P ZNF80

Gene list: LHX1 human tf ARCHS4 coexpression
